hsa-miR-548v
Homo sapiens, Harmonizome dataset TargetScan Predicted Nonconserved microRNA Targets

Link: http://www.targetscan.org/cgi-bin/targetscan/vert_70/targetscan.cgi?mirg=hsa-miR-548v
Set type: microRNA
Association: target gene-microRNA associations predicted using nonconserved miRNA seed sequences
Measurement: association by computational motif search

Genes (309):
HRNR, NNT, SLC10A7, PSMA4, CREM, FSCB, ATF7IP2, TMEM140, OTUB2, TMEM92, FAHD1, CLDND1, OAS2, KPNA2, SPOCK3, POP1, TNN, IFT20, PTPRO, DZANK1, ZIK1, ZNF431, CNST, DPH6, STMN1,
LYLDT1, RNF149, PPT1, GOLGA1, ARL6IP5, SELENOT, ZNF764, FBXL18, PSMF1, ARPIN, ZNF483, ZNF260, EXOSC6, DNAJC14, COL4A4, DNAJB4, ZNF814, RCL1, TPBG, TMCO4, COG2, RSRC2, ASB5, USP40, SLK,
PODXL, RNGTT, PRKCQ, GPM6B, PLEKHG1, CDC40, ZNF317, ERV3-1, ENPP5, DPEP2, COL20A1, TAFA1, PDS5B, CBR4, SATB1, TXNDC16, PTPN18, IQGAP1, PAK5, SELP, ACTL7A, RBSN, HES4, SLC8A1, RIPOR3,
JPH3, SYNJ2BP, TMEM198, ZBED1, MCOLN2, CA13, GPR17, ARHGEF10, ZNF234, ZBTB33, FEM1C, NAT8, TOMM7, BMP6, PIGA, TEX2, GLIPR1L2, TIPE1, SERINC3, H2AZ2, ZNF587B, PDCD2, CIP2A, FPR3, EOGT,
VWA3B, ZNF514, NOX1, PLXNB2, MYOG, TAP2, LRRC19, SEMA3E, GAS2, KCNMB4, APOBEC1, NPC2, RPE, MIGA2, LCLAT1, SLC16A10, PHKA2, PELI1, OPN1MW, AGPAT5, TMEM59, LRRTM2, FAM114A2, METTL6, ACCS,
CIAPIN1, LRCH2, IRAK1, CTPS2, SSX2, NECAB1, ZZEF1, ADH1B, NAT8B, DUSP18, MAGI1, TDRD1, BMPR1A, SSX2B, UNC13B, CTSC, P2RY12, ZFYVE16, ALDH1A2, HIGD1A, MGP, SSX3, IL13, ZBTB40, IGDCC4,
POMT2, MRPL57, BPNT2, C4orf46, MSTN, SLC27A5, DLX3, THEMIS2, ATXN7L1, PFDN6, VPS52, SELENOS, KDM4E, ST7L, RBM19, NAPG, ZNF501, GRHL1, CGREF1, CNOT1, ESR1, SECISBP2L, LOC100130357, RIMS1, ZNF572,
DDX3X, NEK9, EPHA5, EIPR1, CDY1, ATP6V0A2, THG1L, PRKRIP1, MCMBP, MARK1, HAUS8, AP3B2, DERL1, EML5, MYCL, CDY1B, PHACTR2, SLC3A1, PNN, TET2, SEPTIN2, CCSER2, TYW3, STX6, GJB6,
DNAJC10, TEX22, TOMM20, PRSS8, ESYT3, RFK, MED28, CDPF1, CCDC121, C6, ZXDA, DDX17, PIP4P2, MMP19, IST1, TRAPPC9, GLI3, LY9, SNAPC1, HMGCR, RTL4, KDM4C, RNMT, RAPGEF6, CAPN6,
CXCL17, CLEC4E, PTPRJ, TNFSF13B, FASLG, RUNDC1, RBM8A, MED1, CLXN, HYDIN, ODF2L, INSC, BCL7B, SFXN1, DSG2, RBM4, TLCD2, FUT9, CNTNAP4, MOB1A, TESMIN, CHST3, PTGFR, RBM14-RBM4, FAXDC2,
KRTAP4-5, PLEKHM3, PAPOLG, MTAP, KIF15, NAA50, RBX1, NBN, RNF150, SC5D, ITGA2, SYNC, BFSP2, PRKACB, CUL5, WASL, PIK3CG, ANKRD27, PDE6B, HNF4G, PITPNA, MBNL1, RNF10, ULK2, KLHL1,
ARL4D, CLMN, GPC6, MCFD2, PBX3, TMEM18, KDM5B, MRPS14, MUCL3, SSBP3, PWWP2A, SLC66A2, SLITRK4, MNT, TBX3, B4GALNT4, LMAN2L, FSTL4, LNX2, PCSK1, CYP24A1, NDUFB3, DLG2, RTN1, C17orf75,
SLC39A6, PRUNE1, SMIM17, TGFBR3, ODAPH, KCTD12, RBM4B, EDNRB, C9orf72
